Compounds and their targets, Probes & Drugs
Organism: Homo sapiens
Each line gives the genes, then the name.

CYP3A4 (biochemical pActivity 6.0); TTK (biochemical pActivity 8.39) -> PD083382
CYP3A4 (biochemical pActivity 6.04); CYP2C9 (biochemical pActivity 5.44); NAMPT (inhibitor; biochemical pActivity 9.52; cellular pActivity 8.68; drug target) -> daporinad
CYP3A4 (biochemical pActivity 6.04); CYP2C9 (biochemical pActivity 6.05); NAMPT (biochemical pActivity 8.14) -> PD080997
CYP3A4 (biochemical pActivity 6.05); PI4KB (biochemical pActivity 8.01); KCNH2 (cellular pActivity 5.7) -> PI4KIII? Inhibitor 3
CYP3A4 (biochemical pActivity 6.06); PLK1 (biochemical pActivity 8.52); CYP2C9 (biochemical pActivity 6.7) -> PD082051
CYP3A4 (biochemical pActivity 6.07); SCN9A (biochemical pActivity 6.0; cellular pActivity 6.0) -> PD189583
CYP3A4 (biochemical pActivity 6.08) -> (8R,8'R,9'S)-5-methoxyclusin
CYP3A4 (biochemical pActivity 6.08); CYP2C9 (biochemical pActivity 6.05); SCN9A (biochemical pActivity 7.96; cellular pActivity 7.96) -> PD189898
CYP3A4 (biochemical pActivity 6.09); SCN9A (biochemical pActivity 6.8; cellular pActivity 6.8); SCN10A (biochemical pActivity 6.09; cellular pActivity 6.09) -> PD189067
CYP3A4 (biochemical pActivity 6.1) -> Ro 22-3581
CYP3A4 (biochemical pActivity 6.1); CYP1A2 (biochemical pActivity 6.1); CYP2D6 (biochemical pActivity 7.8) -> PD132917
CYP3A4 (biochemical pActivity 6.1); ERG (biochemical pActivity 5.22); GPBAR1 (cellular pActivity 5.45) -> PD085830
CYP3A4 (biochemical pActivity 6.1); ESRRA (covalent; biochemical pActivity 7.89; cellular pActivity 7.05) -> PD139824
CYP3A4 (biochemical pActivity 6.16); GNRHR (antagonist; biochemical pActivity 9.3; cellular pActivity 8.89) -> NBI-42902
CYP3A4 (biochemical pActivity 6.16); MDM2 (biochemical pActivity 8.82) -> PD081807
CYP3A4 (biochemical pActivity 6.19); SOS1 (biochemical pActivity 9.04) -> SOS1-IN-11
CYP3A4 (biochemical pActivity 6.2) -> NARCICLASINE
CYP3A4 (biochemical pActivity 6.3); KDM4E (biochemical pActivity 4.45) -> AFMK
CYP3A4 (biochemical pActivity 6.31); ROCK2 (biochemical pActivity 7.89) -> PD082149
CYP3A4 (biochemical pActivity 6.34); NAMPT (biochemical pActivity 8.29); CYP2C9 (biochemical pActivity 5.82) -> PD081398
CYP3A4 (biochemical pActivity 6.39) -> compound 16 [PMID: 38385364]
CYP3A4 (biochemical pActivity 6.4) -> GOMISIN C
CYP3A4 (biochemical pActivity 6.4) -> SD-1029
CYP3A4 (biochemical pActivity 6.4); PDE4B (biochemical pActivity 10.6) -> PD084556
CYP3A4 (biochemical pActivity 6.5) -> Methylxanthoxylin
CYP3A4 (biochemical pActivity 6.5); SOS1 (cellular pActivity 7.89) -> PD216661
CYP3A4 (biochemical pActivity 6.58) -> (-)-clusin
CYP3A4 (biochemical pActivity 6.59); ACHE (biochemical pActivity 6.07) -> PD180724
CYP3A4 (biochemical pActivity 6.62) -> AZAMULIN
CYP3A4 (biochemical pActivity 6.68) -> (-)-dihydroclusin
CYP3A4 (biochemical pActivity 6.7); AKT1 (biochemical pActivity 9.0); GSK3B (cellular pActivity 6.58) -> PD083125
CYP3A4 (biochemical pActivity 6.8); RHODESAIN (biochemical pActivity 8.43); TSHR (biochemical pActivity 4.4) -> E-64
CYP3A4 (biochemical pActivity 7.05) -> ML368 Analog
CYP3A4 (biochemical pActivity 7.08); CYP17A1 (cellular pActivity 5.75) -> ketoconazole
CYP3A4 (biochemical pActivity 7.28) -> ML368 Analog
CYP3A4 (biochemical pActivity 7.36) -> ML368 Analog
CYP3A4 (biochemical pActivity 7.51) -> TMC-558445
CYP3A4 (biochemical pActivity 7.58); MME (biochemical pActivity 5.72); CTSA (cellular pActivity 7.58) -> SAR-164653
CYP3A4 (biochemical pActivity 7.7) -> APREPITANT
CYP3A4 (biochemical pActivity 7.96); CYP3A5 (biochemical pActivity 4.48) -> ML368
